GO0030031 cell projection assembly
Homo sapiens, miEAA, miRWalk GO mature

microRNAs (8):
- hsa-let-7b-5p
- hsa-let-7d-5p
- hsa-miR-1-3p
- hsa-miR-146b-3p
- hsa-miR-193b-3p
- hsa-miR-26b-5p
- hsa-miR-30c-2-3p
- hsa-miR-34a-5p
